# juvenile spinal muscular atrophy

Organism: Xenopus tropicalis
Source: Alliance of Genome Resources disease annotations
Evidence codes: IEA electronic annotation

A childhood spinal muscular atrophy that has age of onset after 18 months and is characterized by muscle weakness after early childhood and the ability to stand and walk and that has material basis in homozygous or compound heterozygous mutation in the SMN1 gene on chromosome 5q13.

Associated genes (2):
- smn1 (survival of motor neuron 1): implicated via orthology, IEA based on SMN1 (Hsa), SMN2 (Hsa), Smn (Dme), Smn1 (Mmu)
- LOC100144954 (uncharacterized LOC100144954): implicated via orthology, IEA based on Smn (Dme)

Identifier: DOID:12376
Synonyms: juvenile muscular atrophy; Kugelberg-Welander disease; Kugelberg-Welander syndrome; KWS; SMA3; SMA III
Parent terms: is a childhood spinal muscular atrophy
